microRNA set: Mbip
Species: Mus musculus
Database: miEAA, miRTarBase mature

microRNAs (1):
- mmu-miR-324-3p
